ZNF8 (zinc finger protein 8)
Homo sapiens, ChEA3 tissue library, adipose

Content: genes co-expressed with the factor in samples of this tissue

Co-expressed genes (300):
RAD51D, STK3, ZNF445, NSUN4, FAM227A, LRIG2, SLC60A2, SFT2D2, SYT2, VPS13B, RP11-226E21.4, DPY19L2P2, CCDC90B, CFAP251, TNFRSF9, CYB5R5, SLC35D4, C2orf81, VTI1A, PEX26, ATP10B, ZBTB25, RPAP2, CNKSR3, NOPCHAP1,
PGM5P2, RBSN, MCF2L2, CSPG4P12, MTRFR, ZNF670-ZNF695, PDE6A, BCAS4, ZNF713, ALG11, PCDHGA8, CCDC30, C4BPB, TBC1D32, ZNF814, GADL1, UNC80, GLB1L3, CCDC122, AL023806.1, KIAA2012, ADGRF1, ZNF660, MYLK3, RNFT2,
SLC27A5, FBXL18, IYD, LRRC57, LINC02898, ZFHX4, ZNF665, NEDD4, FRK, RP11-169L17.3, ZNF264, AC008072.1, TMC2, SLC35E3, RP11-10O17.1, DENND2C, NFX1, IRGQ, PATE4, SPINK9, C2CD3, RDH16, RP11-455G16.1, ANKRD36BP2, TCAF2,
INTU, FUT2, CYP3A5, KYNU, RASEF, MIPOL1, NCMAP, NHSL1, TEX9, ADGRD2, CCDC125, TMEM78, OLA1P3, LIN28A, CTCFL, FBXL20, UGT1A1, ZFP42, OR7D2, RP11-188C12.2, TFPI, TMEM236, HELB, NBPF9, XRCC2,
AC016712.1, HTN1, DDHD1, ZNF774, ZNF562, ANKRD44, WDPCP, FAM228B, ANXA13, MBD5, ZBED6, PCDHA9, RP11-124L9.2, ACSM2A, STK33, ZKSCAN3, SRD5A1, RP5-1000K24.2, AKR1B15, GPR82, ALMS1, ASB3, ZC3H11D, NPAP1, REL,
TTC34, NIBAN3, SPIRE2, EYS, KCNA7, P2RX5-TAX1BP3, HELZ, SPDYE16, ZNF347, DDI2, ZNF551, MPV17L, FTO, HTN3, PHLPP2, RP11-331G2.6, KIF6, SLC6A20, SHISA9, KIAA1328, C12orf60, NOS1, ZNF714, PPP5D1P, KPNA5,
CHP2, ZNF234, ZNF585A, NEU3, RP11-44D5.1, HYPK, ZNF585B, ADAMTSL3, WDR72, XPNPEP3, ATP9B, AGO3, RP11-526A4.1, PRDM7, PLEKHD1, MTPAP, GYG2P1, CFAP74, CA5A, SLFN12L, RP11-648O15.1, CYB5R4, ATXN3, C12orf76, CPLANE1,
TPH2, ORC4, FSIP2, AP005901.1, MANSC1, ZNF674, ZNF519, ACSM2B, ACBD7, ANKLE1, BPTF, DNAH7, POTEC, HTRA4, MAB21L3, EFCAB12, ZNF587, RP11-58E21.1, TMEM45A, FAM241A, ABI2, CLASP1, LGSN, KCNJ14, ORAI2,
TMEM212, ERVW-1, CDC20B, LMTK2, PDE4C, RP11-484L7.2, NRDE2, KMT2A, STMND1, DLEU1, AC010287.1, KCNV1, CTB-134H23.3, ZNF470, CFAP97D1, SMAD2, ZNF283, USF3, CASP16P, AAK1, CYP20A1, EPPIN, SULT1B1, BLOC1S6, EYA3,
MYOM3, SH2D3A, HYKK, TSPAN10, CTD-2206N4.4, IDO2, TMEM130, ZNF490, TSEN2, CTD-2311M21.2, PARP11, PTGES3L, RP1-76C18.1, MAP3K13, ALOX12P2, RSF1, RP11-386I23.1, OPRD1, UPB1, MORC4, FBXL2, ST8SIA5, HSD17B2, BCL2L14, RP11-274B21.1,
RP4-701O16.5, ASTN2, ARHGEF9, RP11-9J18.1, SBNO1, KMT2C, KCNJ6, ZNF554, DCDC1, WTIP, ODF2L, GRM6, RFX7, PEAK1, LIMD1, SLC13A5, RNF222, WFDC1, BAZ2B, SH2D6, GNG4, SLC28A2, ACKR2, ARSG, AC156455.2,
SEC14L6, INO80C, GRK4, RPS6KA5, PCDHA4, TCF23, PHF3, RP11-536C10.3, CEACAM8, KCTD19, LDHAL6CP, TET1, CCDC144A, AC110926.4, RP11-820K3.3, PCDH11X, GSG1, ZNF556, LMBR1, MRLN, ARL10, TBC1D8B, ZNF407, POU2AF1, SHPRH
